Transcription factor: ARF2 (AT5G62000) (part 1 of 4)
Species: Arabidopsis thaliana
Database: AGRIS AtRegNet

DAP-seq targets, PMID 27203113 (9227):
GGT4, AT2G07395, AT2G12000, AT5G27440, AT4G19740, AT3G53402, FACT, HIT3, AT2G28460, SDG29, PUB22, AT4G20030, AT3G17340, ATS3, PUB8, MYB16, AT5G06940, AT5G42310, AT2G04170, DAR2, AKR2, AT1G43675, AT1G52855, AT1G52390, RPL18,
AT2G25430, AT1G18470, AT1G48280, AHL20, AT1G50510, AT1G21550, AT5G40620, AT4G30100, ACLA-1, SRT1, AT1G76728, AT4G31440, TBL38, ATMAP65-6, ATR, AT5G14530, RR19, AT1G28080, SPDS3, MYB36, AT4G14905, BST1, AT3G26511, CB5-E, FLK,
AT2G23960, AT1G74910, AIRP2, AT3G03970, ZW9, AT1G49330, TFL1, AT1G16430, ACX4, AT3G18430, RLP34, AT4G15430, AT5G04460, NHX3, AT1G18270, AT1G32520, AT3G50400, FQR1, MSH5, AT5G46915, AT5G62340, AT5G52370, emb1187, GRV2, AT2G20060,
UBP11, NUDT7, AT3G58180, AT4G11200, AT3G01085, ERF8, PME61, AT1G71870, VPS20.1, SIGC, AT3G50123, PLP9, MYB14, PPC3, HCEF1, LCR21, UPM1, AT3G43158, FKGP, CYP38, AT5G12950, XYP1, AT1G14560, MYB68, BLH11,
sks10, AT1G48230, AT5G54350, AT1G04555, PSBP-1, AT5G66650, AT3G14960, AT5G05090, EDA31, EMB2788, Phox4, HRS1, GAF1, AT5G64670, AT2G17110, ECT3, MAPKKK7, AT1G65120, AT2G07550, LSH10, AT4G15765, AT1G47670, AT1G74300, XTH16, GLR3.5,
CLPS3, AT5G53680, AT5G51970, RRC1, AILP1, AT2G36720, AT5G07040, LCR67, AT1G64700, PnsB2, AT5G28535, AT1G51250, AT4G38540, GATA1, AT4G24810, AT1G12775, bZIP7, cdc2cAt, AT2G36290, AT2G04990, AT4G06744, AT2G12440, SUS2, LrgB, AT4G05553,
AT2G39910, AT3G50625, YDA, AT3G31425, PDK1, NAC090, THO7, AT1G32920, AT1G72510, AT4G07990, ATH9, AT2G24130, AT3G15610, AT3G02740, XTH21, AT2G28390, AT3G19310, KTF1, AT5G34965, PPH, UBP8, AT2G27850, AT5G61590, AT5G23380, AT3G23620,
LRB3, ACR4, TRM15, AT5G16010, AT4G18310, AT5G04730, CYP705A15, AT5G14330, AMSH1, AT1G33780, APY2, AT2G35430, AT2G32150, AT1G05170, AT3G50350, AT4G04960, AT1G27990, AT3G60972, AT5G57720, AT2G19650, AT3G06200, LOG6, AT1G54740, LAP5, AT1G70550,
AT5G07590, AT1G76270, AT1G11940, HAB2, AT3G25150, AT4G19970, AT2G20562, AGL39, AT3G21100, AT2G34170, ELI3-2, AT4G00840, AT3G06240, PFD1, AT3G01810, NAC048, ZIP6, JAZ4, HSP17.4, AT1G21080, AT5G42910, MUS81, AT1G60750, AT3G19550, AT4G37250,
AT2G20453, AT5G47730, ORP4C, AT2G35910, AT1G12015, AT4G32700, AT3G12950, MAP70-5, AT4G13495, DMC1, AT4G13265, XBAT34, AT1G65570, AT5G07685, FBH1, AT5G28469, AT5G61865, AT4G10940, TSA1, COAB, AT2G44175, PP2-B8, BAM2, VIM3, AT5G49760,
AT5G03370, BAS, CTEXP, AL2, POLD4, AT4G10700, AT5G05657, AT3G55520, OTP80, PMEPCRA, AT3G10720, AT3G13900, PEX19-1, PUM5, AT4G17512, AT1G05240, UFO, BETA-VPE, MCCA, LSM3B, AT4G28080, AT4G19410, AT3G44325, AT5G58390, AT1G24560,
AT5G37480, Lhca5, CAM1, LysoPL2, AT1G06360, AT2G34655, AT3G29634, AT2G33845, AT1G20910, scpl28, AT4G09340, GLX1, PTB2, AT4G13360, CAX3, AT1G50603, AGL56, AT5G43710, AT3G43726, HAG2, AT3G50370, MIR166g, BGLU25, AT1G51310, AT2G17970,
AT5G55750, VND7, AT5G06278, PCB2, AT2G11970, AT2G04220, UGT85A5, AT4G36210, AT2G11980, MCM6, AT4G13263, AT5G01380, AT3G24600, AT5G12120, AT5G25920, AT3G15810, CHX15, AT2G39920, AT5G04780, AT5G02160, AT1G30190, ER, HCF107, AT2G35570, AT4G16940,
CDKB2;1, AT1G49960, CKI1, AT1G43720, AT1G31550, AT2G20590, AT5G04500, EFE, AT5G23460, AT5G37145, PDE340, MIR156c, AT2G31902, AT5G64850, U60.2F, UGT76C1, AT2G25480, AT1G43600, AT5G62998, AT2G03850, HAC5, AT1G50120, AT1G73210, AT5G06540, sks11,
AT4G22560, AT3G28330, AT1G72430, AT5G20550, CYP716A2, AT2G05670, AT3G58060, AT5G27247, AT2G33090, ERA1, BBX14, AT2G20230, AT1G64260, AT2G46535, AT4G29030, SPR1, AT2G42340, AT4G29760, AT2G05530, AT2G21350, ARF11, MIR399a, AT4G19610, AT2G42270, AT2G29590,
LTP2, RUS6, TRFL3, AT3G60690, AtkdsA1, AT3G28460, AT4G04392, AT1G14310, AT3G49420, THA1, AT4G11040, AT2G06910, DRB2, AT2G39210, SERK5, AT1G70720, RAB18, AT3G26000, PDX2, ABA4, AT5G64590, AT4G39270, WRKY34, HMA3, PR-1-LIKE,
MIND, AT1G75880, BZIP53, AT2G18969, AT5G51340, AT2G21860, PHO1;H1, AT3G27250, AT5G09560, AT1G11270, AT4G06549, FAC1, OPT9, AT2G27670, HCF101, AT1G69550, AT3G07260, AT5G60470, AT5G64341, HEMA1, USPL1, MYR1, AT1G53770, AT3G27800, ATG8G,
AT2G15060, AT4G33960, AT1G26880, AT1G77500, CHX6A, FD1, AFP1, AT2G31751, AT3G13950, AT3G05980, AT1G27850, AT5G02700, AT4G01130, AT5G28500, AT5G66070, AT3G52860, AT4G16267, AT1G06440, AT2G38000, AT5G43211, AT4G08910, PAB1, AT2G14300, UGT84A2, AT4G11610,
FAP3, AT4G39630, AT3G16712, AT2G07150, COBL11, AT2G27240, AT3G53810, AT1G09060, AT3G18450, AT3G52460, AT1G43690, ATX1, MIR162b, AT2G40250, AT3G14430, AT5G33715, AT2G16410, AT4G38225, ESP4, EMB3147, AT2G23060, AT2G04795, ELF4-L1, TSB1, HAP8,
CPFTSY, AT1G53610, AT3G14060, AT4G08093, ACAT2, EDA36, RHA3A, AT3G52260, AT1G06580, NAC042, DEG15, AT4G15790, AT1G62333, eIF6A, AT2G45040, GH3.1, AT5G10990, AT5G49138, AT3G01940, CSLC5, HCF208, QRT1, mtACP3, AT1G06880, PAF2,
SNX1, CID11, EOL1, AT3G53990, GUN5, NIK1, AT3G61680, AT3G26805, AT4G17520, AT5G06210, UMAMIT19, AT2G34700, AT2G39300, XTH6, AT4G19150, AT3G44370, AT2G04480, HAC1, AT2G45220, AT5G47250, FBA2, AT1G61050, AT3G19240, AT4G35680, IAA6,
AT5G40460, TCP17, AT3G60750, RBL, 3BETAHSD/D1, MIR832, AT4G22820, AT3G17920, AT5G48780, AT3G59910, sks15, RAE1, AT2G13630, ETC2, AT5G42000, PTR5, WRKY41, AT5G38100, AT2G47830, AT5G08010, NIG, AT3G57380, AT5G01990, PTR1, AT1G21327,
AT3G04850, AT5G35950, INO80, NST-K1, AT3G47040, AT-P4H-1, AT5G51080, ARF8, AT5G25280, BBX15, AT3G17850, FBW2, AT1G72290, AT5G42965, PP2C74, MAD1, AT5G18550, AT1G33420, OZF1, FAD3, AT5G08420, ILP1, AT3G07150, MEF3, FRD3,
SK8, AT3G42950, UGD2, AT2G40620, AT3G08570, PARP2, AT4G38120, SHB, PRA1.H, FAF1, VIT1, AT1G01630, AT5G52380, CAP1, AT4G21970, AT3G47240, AT1G80000, APRR2, AT3G20155, AGD4, TAA1, AT4G03720, AT2G46550, AT3G11160, AT5G05510,
AT2G14930, AT1G09310, AT5G36990, AT3G26934, AT5G19750, ROPGEF1, AT3G12840, AT5G12010, AT4G08136, AT2G44730, ALG3, AT4G04100, AT5G10800, AT4G29310, AT2G02190, LFR, AT3G61540, FBR12, ROPGAP3, AT4G07940, MAP70-1, AT2G19806, AT4G39760, SEC10, NHL1,
ABCC1, AMT1;5, AT4G08555, MEF22, MEE5, SWEET10, AT1G65940, AT5G37540, AT1G36380, AT5G50020, COX6B, AT5G22120, AT2G13690, Pnsl5, DXPS1, AT2G16840, AT5G60290, AT3G61571, AT5G36900, AT1G28002, AT2G05025, NAC046, FUM2, AT5G51780, AT2G21530,
AT5G35777, AT3G45390, AT3G32940, AOP1, DOT5, CUL2, AT3G43820, AT3G42160, LUG, AT3G46370, AT4G10200, AT1G36510, AT3G53690, ATPUP20, CML23, MYB1, MYB39, AT1G22330, AT3G04500, SOM, CYP71B27, AT5G40130, DEG8, RGLG1, XND1,
AT3G45620, AT2G20420, AT4G15053, DMP1, ABS2, SP1L1, AT5G50970, CCT, AT1G25570, CRN, GONST5, AT4G10070, UMAMIT4, AT1G35516, AT1G49280, AtIPCS3, HHP3, NHX4, AT2G13730, AT3G15970, SRF3, AT2G25737, PSAL, AT3G60210, PFA-DSP4,
PFD3, AT5G03668, TIM44-1, AT2G34240, ALDH5F1, ABCG38, AT2G45810, AT5G58750, ZIP4, emb2410, MUR4, GRP4, PUP19, MYB63, AT2G21235, AT1G80580, AT3G06950, CYP705A1, AT5G05960, AT3G02430, AT1G36406, UBP26, AT1G09660, AT1G25275, AT5G22860,
AT4G26620, CKX1, AT1G01870, AT1G33900, DML3, AT3G30790, AT1G20210, MFDX2, CCR2, BGLU28, APRL4, AT4G02870, AT5G52130, BLH7, AT5G25410, AT5G40020, AT4G18820, KAT1, IDD2, AT1G12470, AT3G49630, AT1G13230, RTM1, MIR172c, RHM1,
TBL18, AT4G26130, BRI1, AT1G19830, AT1G21990, La2, TCX2, SAP7, AT2G16050, AT1G10280, STI, AT5G15120, AT3G13857, AT3G45965, YUC5, SHV2, AT4G00920, SULTR3;5, AT2G30740, AT2G21905, AT5G21950, AT2G28280, CHR5, AT4G29590, RIC5,
AT4G37860, AT4G25170, CIP1, AT3G25630, AT2G14350, AT1G16100, AT3G44757, BGLU7, AT5G01120, AT3G17365, BEE1, ABCF3, DLAH, AT3G46400, AT5G04680, MIR844, RBOHB, ERD9, SERK4, AT4G16970, AT2G47530, AT1G50620, AT3G27910, AT1G50954, RL2,
AT1G61080, NAC071, AT3G22070, MEK1, AXR3, AT2G02890, PRK1, AT3G12340, TAS3b, emb2738, KCS20, RBL3, AT1G14185, SRS, AT1G15385, ELC-Like, AT4G25585, AT5G06020, AT3G07540, HSP18.2, WRKY51, AT3G20280, AT3G30718, AT1G63100, AT3G50800,
ARF2, PKS4, AT3G03890, CYP71B30P, AT2G04800, MYB92, AT4G16510, NRPB7, AT5G07850, AT3G24542, AT3G23172, AT5G34810, PHT4;3, SPI, AT1G14640, MLP28, UBP17, AT4G25930, AT2G12330, AT4G13200, AT1G72550, ACL5, AT3G04470, ABCF5, AT2G44280,
MLP31, AT3G08840, KCS12, AT1G52565, RPS18C, AT3G23245, KLCR3, AT3G52105, AT5G66740, AT2G33735, AAP6, AT2G06840, AT5G27160, AT5G51140, CSR1, AT1G47430, AT4G18422, AT5G27490, AT5G28642, AT5G44565, AT5G24650, AIM1, AT3G19230, AGB1, AT3G06470,
RHS16, HIPL2, AT1G50410, CDC6, AT4G01975, AT5G35470, AT2G33847, UXS3, AT5G46580, BOR5, AT1G03720, AT1G74640, AT1G23170, AT3G03010, AT1G54460, LPPepsilon2, Tudor1, AT3G52120, NAC038, HEXO3, IDD4, AT4G35910, AT4G02110, STY17, WAKL4,
AR401, AT5G37930, AT1G63230, AT5G43660, AT1G56470, AT3G08947, AT1G64380, AT3G28720, UPP, AT3G52740, AT5G51490, OFP13, AT1G72390, CYP89A9, AT4G29548, AT1G42450, AT3G01830, UBC28, AT5G33310, AT1G03365, AT1G74680, AT4G11642, AT2G31432, CLT1, AT1G79710,
AT5G65300, TAR1, EMB2745, AT1G69572, AT1G49405, SOS1, RLK, AT2G02023, LPAT4, GTA2, CLP2, AT2G01460, CFM2, AT2G45630, AT1G71980, RHS19, UBC33, AT5G26200, AT5G41540, P5CS2, AT1G75530, ULP1A, AT2G22230, AT5G24680, AT1G68390,
MEE22, FLN2, AT3G05000, APS4, CYP71B35, AT2G27980, NF-YC3, AT4G11290, AT5G28442, AT1G10350, AT1G26470, AT2G23230, AT1G11820, AT1G61900, AT1G66870, AT2G18721, AT2G45910, ADT1, PDIL5-3, AT4G23500, AT4G39838, ST4A, NAC083, AT1G37007, LON4,
AT1G19750, AT2G40460, AT4G33290, AT2G34590, MLP-300B, CYP71B25, PSAT, GLOX1, CYCP2;1, AT2G17600, AT4G08455, AT1G16445, CIPK19, SIR, AT4G34035, AT2G12945, FAD6, XI-I, BT4, AT2G30650, AT3G42476, AT3G11580, AT5G40100, DWA2, RGA1,
AT1G66830, AT4G11790, AT5G24510, JMJD5, AT1G04540, CRK41, AT3G15860, AT3G41979, AT5G22480, LIL3:1, RSZ22, AT1G32570, LPR1, PIR121, AT1G74453, AT1G44050, AT4G05071, PIN4, AT4G18330, AT5G65240, PS2, AT3G43220, ZIP8, AT1G15540, AT2G02205,
ERF7, AT1G64490, AT1G68700, AT1G72590, AT5G10150, AT1G29180, AT5G64820, GRXS13, AT3G19330, CPK17, AT1G48422, AT3G61389, AT2G44581, AT5G28210, HDG3, DUR, WOX13, GAMMA-TIP, HMT3, AT2G34370, AT3G52440, SARD1, ALB4, AT2G16367, AT2G26135,
GTB1, TKI1, AT2G40113, TBL1, DRIP1, AT1G19680, MYB60, MYB3, AT4G06497, AT4G34380, AT2G01560, CIPK9, AT1G28020, AT3G33172, scpl48, RLP37, AT5G44574, NSP2, AT3G18773, AT3G50270, FLD, AT3G07290, TIR1, AT3G21470, AT4G18660,
AT5G35607, AT4G38490, GLR2.5, PDF1B, AT2G37290, AT3G57170, CCD1, AT4G03000, AT1G63140, AT1G28530, AT3G23090, UMAMIT39-psi, RPI2, AT1G53800, AT5G11810, AT4G16150, PAB5, ADG1, AT1G22750, MP, AT4G09850, AT5G22470, AT2G15300, AT5G06930, SPL9,
AT4G08110, AT5G52050, NIP4;1, AT1G76640, FRS5, AT5G61835, AT1G26771, AT1G64560, LURE1.2, AT3G62160, AT5G38130, ETFALPHA, AT3G44450, AT2G30933, AT2G42320, AT5G42223, AT5G08391, AT2G33160, HSP101, AT3G18280, AT3G54940, AT5G07740, AT4G15730, LHCA1, AGL17,
AT4G27657, PUM3, TIP5;1, TRM19, AT5G64500, KAN, TES, TET13, AT1G36420, CSLC6, AT1G77310, HD1, AT4G34588, NUDX23, AFB4, AT1G35365, AT2G13463, AT1G55820, AT3G63540, AT1G06149, AT3G19120, CINV2, AT3G22240, AT2G30830, AT5G19070,
AT1G48090, AT2G02210, AT1G09245, AT3G43690, STP14, GLU2, AT4G10030, AT3G15690, AT1G04810, IQD1, MYB115, AT3G60790, AT2G47500, AT3G60380, AT2G30695, AT4G08170, LTPG2, AT5G37610, PAP11, AT3G22072, AT5G47800, CYP79C2, AT3G04840, APC2, AT5G08220,
AT1G05790, AT1G18680, AT1G21590, AT4G17420, ROP1, RABA2c, SWEET16, AT1G29220, AT5G39350, AT3G14820, MYB82, AAE12, AT5G57950, AT2G03640, UBP21, PAR1, AT1G74350, AT1G73970, DGL, UTR5, AT5G18760, AT1G17340, CPL5, AT5G60270, SFP1,
AT2G18340, SKIP16, AT5G62440, RAP2.7, AT3G58050, TPR13, AT5G15670, AT1G19240, BBX12, MIR825, IBH1, AT5G28495, GGR, AT4G07452, ATMS1, ADF3, CP1, AT4G08593, AT2G39415, AT3G50590, AT3G26265, CLE19, DOF4.4, AT5G59100, AT2G10840,
AT2G18270, SEC3A, AT1G71695, AT5G47610, AT3G25880, AT5G43410, BR6OX1, AT1G06265, AT3G62380, AT1G27595, AT1G47435, AT3G44330, AT3G03210, AT1G66930, SPL1, PEX4, AT4G23915, AtCDC48C, AT5G26582, STOMAGEN, AT4G30060, BCA6, LCR41, TTL3, TAF5,
ZFN2, AT5G65950, GDPD4, VIP3, Hop1, AMY3, AT5G52970, AT1G13670, AT5G03230, AT2G44830, KAK, AT4G14020, AT2G22821, SPK1, LBD9, CYCA3;2, AT4G01350, AT3G19480, AT5G44760, EDA18, CEL2, AT3G07570, AT1G05990, RPP4, MIR169d,
IGMT2, XTH31, AT1G16270, AT1G50732, AT3G43750, AT1G65875, VGDH1, VAMP713, AT1G19400, AT4G35120, SADHU9-1, AT1G47650, AT5G24970, AT1G70250, AT5G40790, AT2G36220, CB5-C, SUT2, MTO1, BBX32, AT4G22360, MLO12, AT5G25840, AT1G23201, PHT1;7,
AT4G05430, AT5G40970, AT4G36925, HCF244, PEX3-1, LCR23, AT3G42410, AT3G01760, AT1G60400, DAD1, AT5G46610, CGA1, AT2G46100, CUE1, AT5G06270, AT4G01020, AT4G27280, AT1G23050, UXS6, AT5G17540, AT5G22390, UBC23, WEB1, AT1G12672, AT1G30760,
AT1G11550, MEE69, SIB1, AT1G43030, AT3G54830, CRK6, STP4, AT4G12917, AT1G01230, AT3G29570, AT4G38080, AT2G21045, TCP1, AT4G38552, IKU2, FEZ, AT2G09800, LTA3, AT4G35240, AT2G38920, RTFL22, AT5G50050, MYB26, HB20, AT1G27190,
CDS5, AT3G30411, AT1G42490, AT5G18610, AT5G60990, FTSH6, AT3G60760, AT1G23037, AT2G24696, SADHU8-1, NAC058, AT3G50420, SUVH1, MES8, MAB1, AT3G62140, CID13, AT5G50423, AT2G09795, AT4G24830, AT5G53610, AT5G15700, ACA9, AT3G05932, AT3G42174,
AT4G00238, AT2G30660, AT1G79100, AT1G62950, MYB45, AT1G64142, AT1G04900, RHF1A, AT1G42530, XLG2, CLE40, AT4G16430, ORA59, AGL12, RPS2, AT3G55840, AT3G42200, AT1G02228, AT2G34300, AT5G24352, AT4G11393, AT5G18340, AT1G51300, AT3G24390, AT1G23300,
GMI1, AT3G58830, AT3G07000, AT3G26100, AT4G09316, MSI2, sks4, AT4G03745, AT1G61860, MYB97, GDU5, BGLU17, AT1G60690, AT1G43250, AT3G19895, GT18, AtPOT1b, PDF1.3, AT5G16960, AT2G20463, AT4G11876, RABG3c, AT5G50011, AT1G53163, MTO3,
AT2G10790, GATA12, IQD16, AT1G06340, AT5G56570, AT3G11673, PFN2, AT3G05320, AT5G37490, AT5G19100, XERICO, AT5G10710, AT5G18910, AT1G51440, AT4G10540, AT3G48200, AT3G04050, HEN1, AT3G07025, PSD, AT4G08510, AT4G38900, PIN1, ACA4, AT2G41730,
AT3G42155, NHX1, AT5G48710, AT2G10965, BGLU1, INT4, PKT3, CIPK1, CRF3, AT3G44755, AT2G02650, AT3G13680, AT2G33855, AT1G19690, AT5G31804, AT4G05510, SCPL27, AT5G66580, MGDC, NF-YC9, AT2G40450, AT3G09630, AT1G19020, HKL3, AT1G64870,
LACS3, WIP5, AT3G44970, AT3G54680, AT5G19700, APM1, BUBR1, GC6, AT4G18530, AT2G36600, AT3G15520, AT3G57020, AT1G03070, AT3G42206, AT3G48370, AT3G01490, AT3G23970, AT5G22660, AT1G44940, HB5, EXPA9, GLT1, AT3G18215, AT3G29515, RR5,
EMB1303, GATA5, AT3G50790, AT5G22930, BGLU44, AT1G42700, AT5G07580, MYB31, AT3G06920, AT4G29650, AT1G62045, AMP1, AT4G29630, NSF, AT5G55510, AT4G33500, AT3G21300, STP6, AT5G37710, AT1G29840, AT4G20200, AT3G05700, AT1G63550, AT5G24040, CLE42,
IRX1, AT1G06550, AT5G43790, AT3G48600, AT1G72880, AT2G31370, AT5G51670, DAW1, ABCC13, AT2G07880, AT4G08151, AT5G28888, AT4G13270, AT4G12115, AT5G10110, CLC-F, AT2G41610, VHA-A2, AT3G51620, ACS6, AT1G35242, AT3G02250, AT5G19030, ABI2, AT1G71150,
AT3G07030, AT4G37409, NEK5, AT3G18470, AT5G60580, AT1G15015, AT4G27720, AT5G30584, AT1G01073, AT4G19130, MBD5, LBD33, AT5G38380, ftsh4, AT3G19690, RABE1e, SULA, HAI3, ATSK12, AT1G16220, AT4G35080, SUR1, SCRL12, ATXRCC1, AT2G26470,
PUR2, AT5G20780, AT2G18580, ARP7, AT1G26130, BGLU47, AT5G03750, emb2726, AT2G13280, AT3G02460, AT3G19020, AT3G30570, AT4G19580, TRO, AT3G46240, AT5G28190, AT2G26370, PP2C52, AT2G24670, AT1G10900, AT5G01160, AT5G28635, AT3G42922, AT3G46050, AT3G46186,
AT4G06614, AT5G13500, IMK2, UBC5, MDAR4, GPX4, AT4G26710, AT5G56980, NP2, ATHM3, AT4G26910, AT4G16770, AT4G17350, AT1G12665, AT5G53330, AT4G02930, RIC7, AT5G46115, AT5G03140, AT1G26460, ARPN, AT4G09700, AT2G45540, AT3G29620, ATPI4K ALPHA,
AT3G11770, AT1G75510, BZS1, AT4G12530, WVD2, AT5G61990, SYP131, AT1G66245, SHS1, MS3, SKU5, AT2G08986, AT3G49950, AT3G42766, AT1G33940, AT1G45110, AT1G13750, AT3G12970, AT2G30505, CLL1, LURE1.1, MTHSC70-2, GSTU8, AT3G26990, WRKY14,
AT1G07485, LBA1, AIR9, ABCE2, CDF3, DES-1-LIKE, BBX16, AT1G62780, AT2G01990, LFY, AT1G51270, COW1, AT1G31400, GSTL2, AT3G20557, DFR, AT5G02930, AT5G35460, LPP4, AT3G02330, AT2G31440, AT1G23980, AT1G60330, AT4G34975, AT5G53710,
EDA11, AT3G56350, AT3G51750, PDF1.2c, AT2G32190, AT1G36010, PUM15, NGA3, AT3G08020, AT2G21160, AT2G28580, AT2G39670, MEA, AT5G35688, AT2G42835, AT1G78140, AT5G05570, AT2G37990, KDR, AT4G16400, AT1G50650, AT3G23770, AT4G31875, AT2G16810, AHL22,
AT3G61980, AT4G09190, AT1G31220, AT5G53730, KPHMT1, AT5G50130, PLA2-DELTA, AT4G08038, AT3G42438, AT2G45360, MIR399f, AT3G48070, AT1G17310, AT3G48800, AT3G21215, AT1G63010, LCR53, AT1G63340, AT1G70518, AT4G04375, AT1G37030, AT3G47200, AT3G26340, AT5G41310, AT1G23810,
BGLU19, AT5G43460, PLL1, AT1G48660, AT4G27654, AT5G42232, PHR1, AT2G04033, RALFL4, AT2G40205, LOJ, AT3G29540, ROP2, ESC, DAZ2, CLE2, AT3G46960, LHCB6, AT4G27100, AT1G44820, SK3, AT2G34080, AT3G15480, CYCA3;3, LAG1,
AT4G02610, CHR4, PDV2, AT2G37435, AT4G17210, AT5G12470, PPOX, AT3G44080, PXN, AT4G16165, AT3G61950, AT1G35745, NIP5;1, AT3G28958, AATP1, AT1G32650, MIZ1, AAP1, LNO1, AT2G05160, AT3G16850, AT5G28690, AT3G28705, AT5G30341, RALFL12,
AT4G13400, AT1G22670, BARS1, AT1G35510, AT5G57035, AT3G42590, MUG6, GLR2.3, AT4G00290, NIA1, AT5G64320, AT1G68080, AT2G30766, AT3G57110, NSH4, AT2G46455, AT4G27620, CER2, AT2G04047, AT3G17540, CR4, AT1G29160, AT1G51770, AT1G77330, AT4G05140,
PUR4, AT1G24600, MIR165b, AT3G22415, EDA10, MES14, EXPA12, FMO GS-OX4, ATRBP45C, AT4G27700, AT1G33130, MDAR1, ATK1, AT5G64870, AT3G53830, PSAD-1, AT1G31000, AT5G48440, AT2G48160, AT1G30700, AT1G74545, AT5G48490, PNG1, PP2-B11, AO,
MLH3, AT4G03873, NCED3, SKP1, AT5G62930, CYP81D5, PDF1.5, AT3G07910, AT1G08125, AT1G08610, ATX2, MTK, ATERDJ2A, PAP28, AT5G20110, AT3G55290, AT4G22066, AT1G20310, AT5G36230, LHCB4.1, OTP86, UMAMIT30, AT3G57030, SAMC1, CRK,
AT5G62330, AT2G43500, AT5G36270, AT5G40470, AT5G44040, AT1G23970, ROXY2, PRMT4A, AT4G28800, AT4G01380, MIR164c, MIR399c, AT1G45150, EMB2247, AT4G12405, AT5G09655, PTAC14, AT4G10507, J11, AT1G78810, KEA1, HB-2, AT4G01735, AT5G35405, PPa3,
AT4G12065, ckl5, NHX5, SKdZeta, AT5G52670, TIC110, MOS4, IQD13, MCM8, ARI8, AT4G17990, AT5G29560, AT4G16040, MIR862, U12, AT2G26920, AT5G08180, AT2G40815, CER1, AT1G47450, AT4G07339, AT5G24820, AT4G37483, AT5G01010, HUA1,
AT3G27327, GRF7, WIP4, AT4G09090, AT4G04360, AT2G28330, AT4G04547, AT1G34630, AT3G14970, AT4G25730, ESE2, UGT76E2, AT3G06970, CDSP32, NAC6, AT3G44390, AT3G13898, NAC023, AT5G47830, RPP27, AT4G09670, AT4G27810, AT2G21820, AT2G12462, RIBA3,
AT4G33100, NMNAT, AT1G05700, AT3G62097, STP2, ACR8, AT2G35738, AT3G45080, NUDX13, AT4G32990, MGL, BRG3, BT1, AT3G44440, CAF2, AT5G27280, AT2G20050, AT2G33850, AT5G18600, AT1G35300, SNRK2.2, AT2G26790, ACA.l, AT5G17200, bZIP75,
AT5G65340, AT5G65500, AT2G13115, AT1G49830, AT5G24690, SCRL5, AT2G17070, AT3G28820, GRP17, ERF53, PA2, OPT8, AT4G17000, ENDO2, AT3G60770, AT4G15890, PDLP1, AT1G13680, CLUB, AT4G36500, AT5G27043, AT4G39720, AFB5, AT1G55365, PEN2,
NAC1, AT2G19210, AT2G28080, AAE17, UGT71B6, SHV3, NPQ6, HB27, AT1G63820, AT1G30780, AT5G54300, AT2G43850, ABCG4, AT3G42180, GLDH, LCV3, AT2G41440, AT4G06748, AT2G17530, ALY3, AT1G26140, RAD9, AT1G05894, RNS1, AT3G29152,
AT2G45720, AT1G33610, SYP23, AT5G52880, AT5G25400, NPU, ALY1, COBL7, AT5G28524, ATPMEPCRB, Fh5, AT1G35995, AT3G51360, AT5G40710, PnsL3, AT2G39870, AT3G50160, LRS1, AT2G17280, AT3G62840, AT3G42542, AT5G12236, GATA3, PARVUS, AT3G28295,
AT1G56610, AT1G10120, AT4G39560, AT2G41750, HAOX1, AT4G40050, AT2G03565, AT4G14403, PMSR3, AT4G23740, BAG4, AT4G10970, AT2G06500, AT4G16660, SOT12, IDD1, NEET, AT5G53320, ANTR2, AT1G23940, AT2G34670, AT2G27540, GC5, AT2G19290, AT3G31909,
NRT2.4, AT4G37210, SBT4.12, AT1G50760, HKT1, AT5G43770, AT4G35870, AT2G44070, CYTC-1, AT5G17510, AT1G69900, AT2G05230, AT5G05020, PAB8, AT3G04130, AT1G04780, AT1G34520, ASY2, AT5G23690, AT1G79870, AT4G25160, AT1G14160, AT2G04710, SYP125, ETO1,
EMF1, HL, AT5G38010, AT5G22280, AT1G71480, IPT6, COL2, AT1G71950, AT3G09450, 5PTASE13, TUA3, AT2G40630, AT3G54270, AT3G49040, XT2, AT1G46192, GALS2, CYP702A1, ATI1, AT3G03980, GRF12, AT3G42270, TOC159, AT5G53590, AT2G11852,
AT3G13020, TTA1, AT1G30455, MTHFR2, AT1G76994, PUB9, CSN5B, AT1G01490, AT2G13851, AT4G37570, AT1G56060, AT4G36550, IPS1, AT3G46570, AT5G16230, FAR5, AT4G25707, AT3G08870, AT5G20370, EDM2, AT1G76480, SULTR4;1, AT3G02125, TOR1, SETH5,
AT4G30072, AT4G08690, NSP1, AT3G59780, AT1G22680, AT4G00525, NF-YB5, TIL2, FKBP13, WRKY64, AT2G06420, PYL2, AT1G11070, AT5G04710, AT1G35625, AT1G77122, AT5G38090, LUP2, AT1G72460, AT1G57740, AT4G15075, GSL10, AT1G66450, AT5G17000, AT5G08400,
TGG1, AT5G49000, AT5G54620, AT5G55210, CTF18, AT3G55390, FAP1, AT1G54070, AT4G07812, RH36, AT5G18450, IAA10, AT3G22136, AT4G31660, AT4G35725, AT5G38212, AT5G50010, REV3, ARFB1B, AT3G42052, SUVH7, AT5G42250, SPL7, AT1G24686, GDU6,
TLP4, AT5G19340, AHP4, TRX5, AT5G63100, AT5G26700, CIB1, AT4G31690, FANCM, AT3G23650, HB2, ABCB16, AT3G49330, AT1G53380, MYB0, RD21A, ATG18G, AT5G66940, AT3G01870, AT3G56130, AT4G13490, AT5G45850, MBD1, AT5G03500, AT5G40150,
AT4G38730, AT5G42640, Hrd1B, BRD4, FRO1, AT5G60150, VIP4, AT3G29970, LHB1B2, AT2G47550, GSA2, MAPKKK17, AT5G35425, AT1G02350, AT4G33400, AT3G30370, PI4K GAMMA 1, AT4G29850, AT2G10670, AT1G44780, AT3G22560, AT1G74875, AT3G23470, ELM1, AT1G20800,
AT5G14580, RLP52, AT5G33280, AT3G10845, AT1G68400, ATG8B, J20, LEC2, AT5G45790, AT1G44224, AT2G19230, AT1G50020, AT4G22940, AT2G23300, NIG1, AT1G61500, TET17, AT2G19310, IPT7, PCAP1, MEE31, VEL3, TPS8, YUC3, AT5G52390,
AT5G39240, EXPA15, AT5G07610, PUB24, DWA1, WOL, AT5G18540, AT1G22420, AT5G14920, TIP, AT4G22310, AT4G09950, BETA-TIP, MYB112, AT5G57120, OBF5, AT2G21465, RPN13, AT3G25080, AT3G33030, AT3G04960, TIL1, GLYI8, AT2G18560, AT1G29000,
FAS4, AT5G46000, ESM1, AT5G35710, AT1G25550, AT1G70770, WRKY27, AT3G45210, AT3G07140, AT2G30840, AT1G63170, AT3G47210, AT2G25050, AT3G53330, AT4G32160, UK/UPRT1, AT1G24577, AT5G28940, RIPK, AT1G50140, SLAH3, AT3G44280, AT2G44970, AT4G35540, AT4G01580,
AT5G28894, AGY1, AT1G05510, AT5G44980, PRMT1A, AT3G45800, PP2-B14, UPS5, SZF1, ZIP5, AT2G40240, AT3G60800, MGT5, OPT5, FLP1, UGT76B1, OBP2, MYB121, AT5G10190, AT4G09745, Cpn60beta4, AT3G54070, AT2G11680, AT5G10420, AT5G16550
